# Childhood Liposarcoma

Organism: Homo sapiens
Source: DisGeNET, all sources
Class: Neoplastic Process

Score 0.1 to 0.3 (4):
- DDIT3 (DNA damage inducible transcript 3)
- FUS (FUS DNA/RNA binding protein)
- MDM2 (MDM2 proto-oncogene)
- TP53 (tumor protein p53)

Score below 0.1, mostly text-mined (139):
CDK4, PPARG, MIR155, CD6, CDKN2A, EWSR1, PLIN1, FRS2, TARDBP, MIR193B, AKT1, CTAG1B, FASN, FOLH1, ABCB1, PIK3CA, PTEN, RET, AURKA, TERT, HMGA2, TBC1D9, MBTPS2, PNPLA2, CTAG1A,
CAVIN1, MXLPO, A2M, APC, STS, ATP2A2, CCND1, CASP10, CAV2, CCK, CDK11B, CEBPB, CHEK1, KLF6, CPM, CRK, CSF1R, CTNNB1, E2F1, E2F4, EGFR, EPAS1, FGFR1, GDNF, GNAS,
GPS2, HCCS, HMGA1, HOXC13, HSP90AA1, HTC2, IGF1, IGF2, IGFBP5, IL6, KCNH1, KIT, LBR, LDLR, LEP, LPP, MAZ, MAP3K5, MLH1, MMP2, MSH2, MSRA, NF1, YBX1, DDR2,
OSBP, PDGFRA, PDGFRB, PER1, PIK3CB, PIK3CD, PIK3CG, PLAG1, PLK1, PSMD8, PTK2, PTK7, PTX3, RASA2, RPS14, S100A4, SBF1, SDC1, SOD1, SOX2, SOX10, SRC, SREBF1, STAT3, STAT6,
TAF12, TAL1, THRSP, TIMP1, TIMP4, TRIO, VIM, XPO1, ZIC1, PAX8, TAF15, CAVIN2, MBTPS1, PER2, DYRK1B, GPNMB, SPIN1, SOX21, ATF6, CDK19, SMUG1, WWTR1, FGF21, FOXP1, EML4,
G0S2, HEATR3, TP53INP2, PNPLA3, MYOCD, PDIK1L, MIR145, MIR25, MIR26A2, MIR451A, BCRP1, CCDC180, LOC107228383, H3P10

UMLS: C0279984
